MIR205 (Homo sapiens): relations recorded in curated interaction databases

MIR205 interacts with AIMP1 (BioGRID) [PMID 28431233]; AIMP2 (BioGRID) [PMID 28431233]; APOBEC3B (BioGRID) [PMID 28431233]; AQR (BioGRID) [PMID 28431233]; ATF1 (BioGRID) [PMID 28431233]; ATXN2L (BioGRID) [PMID 28431233]; C1QBP (BioGRID) [PMID 28431233]; CELF1 (BioGRID) [PMID 28431233]; CELF2 (BioGRID) [PMID 28431233]; CPSF1 (BioGRID) [PMID 28431233]; DARS1 (BioGRID) [PMID 28431233]; DDX1 (BioGRID) [PMID 28431233]; DDX21 (BioGRID) [PMID 28431233]; DDX3X (BioGRID) [PMID 28431233]; DHX36 (BioGRID) [PMID 28431233]; DHX37 (BioGRID) [PMID 28431233]; EDC4 (BioGRID) [PMID 28431233]; EIF2AK2 (BioGRID) [PMID 28431233]; EPRS1 (BioGRID) [PMID 28431233]; FAM98A (BioGRID) [PMID 28431233]; FAM98B (BioGRID) [PMID 28431233]; FIP1L1 (BioGRID) [PMID 28431233]; FUS (BioGRID) [PMID 28431233]; G3BP2 (BioGRID) [PMID 28431233]; GRSF1 (BioGRID) [PMID 28431233].
MIR205 interacts with HNRNPA0 (BioGRID) [PMID 28431233]; HNRNPA1 (BioGRID) [PMID 28431233]; HNRNPA2B1 (BioGRID) [PMID 28431233]; HNRNPA3 (BioGRID) [PMID 28431233]; HNRNPF (BioGRID) [PMID 28431233]; HNRNPH1 (BioGRID) [PMID 28431233]; HNRNPH2 (BioGRID) [PMID 28431233]; HNRNPH3 (BioGRID) [PMID 28431233]; HNRNPK (BioGRID) [PMID 28431233]; HNRNPL (BioGRID) [PMID 28431233]; HNRNPM (BioGRID) [PMID 28431233]; HNRNPR (BioGRID) [PMID 28431233]; IARS1 (BioGRID) [PMID 28431233]; IGF2BP1 (BioGRID) [PMID 28431233]; IGF2BP2 (BioGRID) [PMID 28431233]; IGF2BP3 (BioGRID) [PMID 28431233]; KARS1 (BioGRID) [PMID 28431233]; KNOP1 (BioGRID) [PMID 28431233]; LARP7 (BioGRID) [PMID 28431233]; LARS1 (BioGRID) [PMID 28431233]; LIN28A (BioGRID) [PMID 28431233]; LIN28B (BioGRID) [PMID 28431233]; LRPPRC (BioGRID) [PMID 28431233]; MARS1 (BioGRID) [PMID 28431233]; MATR3 (BioGRID) [PMID 28431233].
MIR205 interacts with MSI2 (BioGRID) [PMID 28431233]; NOL6 (BioGRID) [PMID 28431233]; NONO (BioGRID) [PMID 28431233]; NUDT21 (BioGRID) [PMID 28431233]; NUFIP2 (BioGRID) [PMID 28431233]; PDCD11 (BioGRID) [PMID 28431233]; PGAM5 (BioGRID) [PMID 28431233]; PLRG1 (BioGRID) [PMID 28431233]; PTBP1 (BioGRID) [PMID 28431233]; PTBP3 (BioGRID) [PMID 28431233]; PTCD3 (BioGRID) [PMID 28431233]; PUF60 (BioGRID) [PMID 28431233]; PURA (BioGRID) [PMID 28431233]; QARS1 (BioGRID) [PMID 28431233]; RARS1 (BioGRID) [PMID 28431233]; RBFOX2 (BioGRID) [PMID 28431233]; RBM14 (BioGRID) [PMID 28431233]; RBM14-RBM4 (BioGRID) [PMID 28431233]; RBM4 (BioGRID) [PMID 28431233]; RBM45 (BioGRID) [PMID 28431233]; RBMS1 (BioGRID) [PMID 28431233]; RBMS2 (BioGRID) [PMID 28431233]; RTCA (BioGRID) [PMID 28431233]; RTCB (BioGRID) [PMID 28431233]; SF3B1 (BioGRID) [PMID 28431233].
MIR205 interacts with SF3B2 (BioGRID) [PMID 28431233]; SF3B3 (BioGRID) [PMID 28431233]; SF3B4 (BioGRID) [PMID 28431233]; SFPQ (BioGRID) [PMID 28431233]; SPOUT1 (BioGRID) [PMID 28431233]; SUGP2 (BioGRID) [PMID 28431233]; SYNCRIP (BioGRID) [PMID 28431233]; TAF15 (BioGRID) [PMID 28431233]; TRA2A (BioGRID) [PMID 28431233]; TRA2B (BioGRID) [PMID 28431233]; TRIM25 (BioGRID) [PMID 28431233]; U2SURP (BioGRID) [PMID 28431233]; UPF1 (BioGRID) [PMID 28431233]; UTP20 (BioGRID) [PMID 28431233]; YBX1 (BioGRID) [PMID 28431233]; YBX2 (BioGRID) [PMID 28431233]; YBX3 (BioGRID) [PMID 28431233]; ZC3H7B (BioGRID) [PMID 28431233]; ZNF346 (BioGRID) [PMID 28431233].